GO term: signaling receptor regulator activity
Species: Bos taurus
Database: Gene Ontology annotations
Description: Binds to and modulates the activity of a receptor.
Identifier: GO:0030545
Parent terms: is a molecular function regulator activity
Child terms with annotated genes: signaling receptor activator activity (485); signaling receptor inhibitor activity (14); neurotransmitter receptor regulator activity (7)
Aspect: molecular function
Further genes annotated only to more specific terms: 496
Evidence codes: IBA biological aspect of ancestor; IEA electronic annotation

Genes annotated directly (2):
- CBLN1 (cerebellin 1 precursor): contributes to, IEA
- MRAP (melanocortin 2 receptor accessory protein): enables, IBA

Genes annotated directly: enables, IEA (5):
PRRT1, MRAP2, RAMP3, CLEC12A, CLEC12B
